familial GPIHBP1 deficiency
Homo sapiens, Rat Genome Database disease ontology annotations

A familial chylomicronemia syndrome characterized by refactory fasting hyperchylomicronemia, and elevated plasma triglyceride levels that has material basis in homozygous or compound heterozygous mutation in the GPIHBP1 gene on chromosome 8q24.3.

Identifier: DOID:0111420
Synonyms: familial glycosylphosphatidylinositol-anchored high density lipoprotein-binding protein 1 deficiency; GPIHBP1-RELATED CONDITION; hyperlipoproteinemia type 1D; hyperlipoproteinemia type ID
Parent terms: is a familial chylomicronemia syndrome; is a familial lipoprotein lipase deficiency; is a Hyperlipoproteinemias
Evidence codes: IAGP association of genotype and phenotype

Genes annotated directly (1):
- GPIHBP1 (glycosylphosphatidylinositol anchored high density lipoprotein binding protein 1): IAGP from ClinVar; IAGP from OMIM; IAGP from ClinVar PMID:16199547; 6 more
